# ZNF549 (zinc finger protein 549)

Organism: Homo sapiens
Source: ChEA3, GTEx co-expression library
Content: the 300 genes whose expression follows the factor's most closely across GTEx samples

Co-expressed genes (300):
ZNF382, RPAP2, ZNF337, CROCCP3, LINC01772, VN1R1, ALS2, MTCL2, MTCL1, ZNF493, ZNF461, PPFIA4, XKR7, PKD1, WSCD2, CNPY1, CCDC175, VSX1, KCNK9, EN2, LINC00304, ZIC4, PRRT2, ZNF547, CACNA1A,
BARHL2, ZNF30, STXBP5L, C20orf204, SRRM3, TMEM266, KCNC1, TMC2, SLC35F4, ZIC5, ZIC3, TMEM145, BRICD5, SRRM4, ZNF671, TRIM67, MYT1, MMP24, KLHL3, MIR124-1HG, POLR3F, SHF, ZIC2, CAMK4, ZNF781,
GABRA6, HECTD4, ZNF285, CBLN1, NEUROD1, GRM4, CAMKK2, ADAM22, ZIK1, TAS2R4, GRIK2, ZNF528, NPTX1, UBAP1L, GRIN2C, STRC, GABRD, FGF17, ENO2, PAX6, AKAIN1, ZNF521, ZNF175, SYNE1, SYT2,
PCDHGC4, ETV1, UNCX, PPIP5K1, CLK4, STARD4-AS1, CBLN3, CRTAM, PRR35, SLC8A2, MAP3K12, GRM1, TMEM178A, SCN2A, ZNF702P, ZIC1, NREP, PAXIP1, TMEM120B, RBFOX3, ZNF551, MICAL2, TLE2, CHN2, C2CD5,
RNF112, KCND2, ZNF418, TIAM1, CLVS2, NRXN3, TFAP2E, USP45, SHISA8, TLX3, MCM3AP-AS1, KCNAB3, ADAM11, PCLO, SPIN3, ZFYVE28, BARHL1, KCTD2, DISP2, MDGA1, MCF2L, MAB21L1, MAPK8IP3, MADD, FSTL5,
LRRC74BNL, LINC02054, CERS5, MORN1, TRMT9B, AMER3, ZP2, ADAM20P1, GPR137C, ZBTB18, TRIM3, SPTBN4, TRIM9, RGS11, LUC7L3, GPATCH8, PHEX-AS1, RBFOX2, KIAA0087, ZNF248, ZNF286B, PCDHA8, CHD7, SKOR1, ZBTB46,
ZNF157, NEUROD2, OTX2, CELSR3, NRXN2, SYT4, ZNF793, STXBP1, KCNA1, CALN1, MATCAP1, ACAP3, CKMT1B, VWC2, DIRAS2, DAB2IP, ZSCAN30, MEGF11, LINC02010, UNC80, SLC6A7, DFFB, LINC02693, RELN, GALNT9,
FGF3, TRANK1, FAT2, EML5, OR1F1, OIP5-AS1, KLC2, GACAT2, CCNP, ARVCF, RBM4B, CDH15, PAK5, ZNF510, CDH22, CA10, CARMIL3, RUNX1T1, RIT2, ANK3, ZFP37, KCNT1, LCN8, DGCR5, ZNF540,
TNFRSF25, USP22, TUBGCP4, SH3GL2, ZFP30, TMEM132E, PRMT7, ABLIM1, CRTC1, ZNF566, CACNG2, GLCE, PRKCZ-AS1, ZSCAN26, KIAA1614, SRGAP3, FGF9, KIAA0513, AJM1, GRIPAP1, TMEM151B, ANKS6, KCTD6, RAB37, MICAL3,
RBFADN, CAPRIN2, PLK5, LZTS3, ELAVL3, ZNF785, ZBTB41, VPS53, PCDHA2, CDH18, ARHGEF33, ZNF605, SFI1, GPRASP1, CNTN6, CADPS2, PTPN4, PTPRR, ZNF776, ZNF419, TRIM46, SLC12A5, PSD3, L1CAM, CCDC177,
MKRN7P, ZNF132, ZNF235, SYNGR1, CELF1, VAX2, ZNF585A, GRAMD1B, PCDHA5, PCBP4, CAMK2B, TUBB4A, SMG1P7, FAM131C, ABCG4, MTERF4, ZNF420, RUFY2, ZNF594, NDUFA6-DT, BICD1, ZNF721, KCTD8, YPEL4, ZNF484,
MAST1, NBEA, CADM3, PLEKHD1, ZNF112, SALL2, ZNF835, GPR83, GPR158, NPIPA2, ASIC3, RTL5, RIMS1, ZNF519, NMNAT2, RASGEF1C, HNRNPA1L2, ICA1L, ZNF304, TSC1, ZFP82, OSGEP, KRTAP5-AS1, TDRKH-AS1, TAS2R14
